Gene set: regulation of protein dephosphorylation (GO:0035304)
Species: Caenorhabditis elegans
Database: WormEnrichr library GO Biological Process AutoRIF Predicted zscore
Set type: genes predicted for the term from their co-expression with genes already linked to it

Genes (200):
abi-1, acs-13, aka-1, apx-1, bath-40, C01F1.6, C04B4.2, C06A1.4, C27C12.3, C27D9.1, C50B6.3, C50E3.5, car-1, cbd-1, cdc-25.1, cdc-48.1, cec-10, ced-3, cey-2, cey-3, cgh-1, cpb-1, cpb-3, cpg-1, cpg-2,
cpna-3, crml-1, cyb-2.2, cye-1, cyld-1, D1044.6, dab-1, daf-18, dagl-2, daz-1, deps-1, dgtr-1, dnj-5, ect-2, efa-6, egg-1, egg-2, egg-3, egg-6, eif-2A, elli-1, ent-5, era-1, F02E8.4, F19B10.5,
F23D12.2, F26G1.1, F31F6.1, F31F6.2, F31F6.3, F41H10.3, F45F2.10, F55A11.7, F55A12.5, F56C9.10, F56C9.3, F56C9.6, gex-5, gla-3, gld-1, gld-3, gld-4, glp-1, gls-1, gtbp-1, gyg-2, H04D03.2, hpo-40, hrde-1, hrpk-1,
hxk-1, ifet-1, ima-1, ima-2, inpp-4B, K09E3.7, K12D12.5, kin-4, larp-5, lat-1, lin-36, lotr-1, M106.2, maco-1, maph-1.2, marc-3, mask-1, mcm-2, meg-1, meg-2, memi-1, memi-2, memi-3, mes-1, mex-1,
mex-5, mex-6, mina-1, mip-1, mip-2, mre-11, mrp-4, mrp-7, neg-1, nemp-1, nos-1, nos-3, npp-14, npp-7, npp-9, ntl-2.2, num-1, oma-2, oops-1, orc-1, osta-3, par-3, parp-1, perm-1, pgap-1,
pgm-3, picc-1, pod-1, pold-1, pos-1, pqn-59, ptc-1, ptr-2, puf-10, puf-11, puf-3, puf-5, puf-6, puf-7, pup-2, R04D3.3, R07B7.2, rad-54.L, rcor-1, rga-3, rict-1, rme-2, rnp-8, rpn-1, rpt-1,
rskn-1, samp-1, sel-5, sep-1, slfl-5, snpc-1.2, spn-4, sqv-5, suco-1, sumv-1, sun-1, sup-17, T11G6.5, T13F2.6, T19B4.5, T24D1.3, tbc-2, tbc-20, tcc-1, tdc-1, tpxl-1, trcs-1, trcs-2, tric-1B.2, uba-1,
ubxn-6, ufd-3, unc-71, usip-1, usp-4, usp28, W06B4.1, wago-1, wago-4, wdr-4, wdr-5.3, wee-1.3, xnd-1, Y41D4B.4, Y56A3A.16, Y57A10A.31, Y59A8B.21, Y65A5A.2, zif-1, zipt-7.1, ZK524.4, ZK616.5, ZK688.5, zwl-1, zyg-11
